RAD51C (Homo sapiens): relations recorded in curated interaction databases

RAD51C interacts with ADAMTS4 (IntAct/BioGRID) [PMID 28514442]; APP (BioGRID) [PMID 21832049]; ATR (DIP) [PMID 24005329]; BRCA2 (IntAct/BioGRID) [PMID 24141787]; BSG (BioGRID) [PMID 26186194]; CA6 (BioGRID) [PMID 33961781]; CACNA2D3 (IntAct) [PMID 17353931]; CCDC140 (IntAct/BioGRID) [PMID 28514442]; CHODL (BioGRID) [PMID 33961781]; CUL3 (BioGRID) [PMID 35563538]; DDX3X (IntAct) [PMID 17353931]; DKKL1 (IntAct/BioGRID) [PMID 28514442, 33961781]; DNAI2 (BioGRID) [PMID 33961781]; EFNB3 (IntAct/BioGRID) [PMID 28514442, 33961781]; FAM174A (IntAct/BioGRID) [PMID 28514442, 33961781]; FANCD2 (DIP) [PMID 24005329]; FANCI (DIP) [PMID 24005329]; FZR1 (BioGRID) [PMID 33306668]; HELQ (IntAct/DIP/BioGRID) [PMID 24005329]; HENMT1 (IntAct/BioGRID) [PMID 28514442]; HRNR (IntAct) [PMID 17353931]; IL12RB1 (BioGRID) [PMID 26186194]; KLHL10 (IntAct/BioGRID) [PMID 28514442, 33961781]; LINC02875 (BioGRID) [PMID 33961781]; LY86 (BioGRID) [PMID 33961781].
RAD51C interacts with MGARP (BioGRID) [PMID 33961781]; NXPH1 (BioGRID) [PMID 33961781]; PALB2 (IntAct/BioGRID) [PMID 24141787]; PLEKHA4 (BioGRID) [PMID 31091453]; PTPN9 (IntAct/BioGRID) [PMID 28514442, 33961781]; RAD51 (IntAct/BioGRID/HPRD) [PMID 15065660, 16395335, 24141787]; RAD51B (BIND/IntAct/DIP/BioGRID/HPRD) [PMID 9469824, 11744692, 11751635, 11751636, 11842112, 11842113 and 12 more]; RAD51D (IntAct/DIP/BioGRID/HPRD) [PMID 10749867, 11744692, 11751635, 11842112, 11842113, 16395335 and 4 more]; RECQL4 (BioGRID) [PMID 29229926]; RPA1 (DIP) [PMID 24005329]; SPACA1 (IntAct/BioGRID) [PMID 26186194, 28514442, 33961781]; SPG21 (IntAct/BioGRID) [PMID 32296183]; SWSAP1 (IntAct/BioGRID) [PMID 21965664]; TGOLN2 (BioGRID) [PMID 26186194]; THBS3 (BioGRID) [PMID 26186194]; TMEM9 (BioGRID) [PMID 33961781]; TRIM25 (BioGRID) [PMID 29117863]; TUBB2A (BioGRID) [PMID 33961781]; WNT4 (BioGRID) [PMID 26186194]; XRCC2 (IntAct/DIP/BioGRID/HPRD) [PMID 11744692, 11751635, 11842112, 11842113, 16395335, 24005329 and 4 more]; XRCC3 (IntAct/DIP/BioGRID/HPRD) [PMID 9469824, 11331762, 11459987, 11744692, 11751635, 11842112 and 13 more]; ZNG1A (BioGRID) [PMID 26186194].
RAD51C is in a complex with RAD51B (IntAct/CORUM) [PMID 11744692, 11751635, 11751636, 11842113, 14681455, 15141025 and 3 more]; RAD51D (IntAct/CORUM) [PMID 11744692, 11751635, 11842113, 14681455, 15141025, 23149936 and 2 more]; XRCC2 (IntAct/CORUM) [PMID 11744692, 11751635, 11842113, 14681455, 15141025, 23149936 and 2 more]; XRCC3 (IntAct/CORUM) [PMID 11331762, 11744692, 11751635, 11842113, 14681455, 15037616 and 2 more].